Set: potassium ion transport
Species: Homo sapiens
Database: Harmonizome dataset GO Biological Process Annotations 2015
Description: The directed movement of potassium ions (K+) into, out of or within a cell, or between cells, by means of some agent such as a transporter or pore. (Gene Ontology, GO_0006813)
Link: http://amigo.geneontology.org/amigo/term/GO:0006813
Set type: biological process

Genes (149):
ABCC8, ABCC9, AQP1, ATP12A, ATP1A1, ATP1A2, ATP1A3, ATP1A4, ATP1B1, ATP1B2, ATP1B3, ATP4A, ATP4B, CCT8L2, CDK2, CDKN1B, CHP1, CNGA1, CNGA2, CNGA3, CNGA4, CNGB1, CNGB3, FXYD4, GJA5,
HCN1, HCN2, HCN3, HCN4, HPN, HTR3A, KCNA1, KCNA10, KCNA2, KCNA3, KCNA4, KCNA5, KCNA6, KCNA7, KCNAB1, KCNAB2, KCNAB3, KCNB1, KCNB2, KCNC1, KCNC2, KCNC3, KCNC4, KCND1, KCND2,
KCND3, KCNE1, KCNE2, KCNE3, KCNE4, KCNE5, KCNF1, KCNG1, KCNG2, KCNG3, KCNG4, KCNH1, KCNH2, KCNH3, KCNH4, KCNH5, KCNH6, KCNH7, KCNH8, KCNIP1, KCNIP2, KCNIP3, KCNIP4, KCNJ1, KCNJ10,
KCNJ11, KCNJ12, KCNJ13, KCNJ14, KCNJ15, KCNJ16, KCNJ2, KCNJ3, KCNJ4, KCNJ5, KCNJ6, KCNJ8, KCNJ9, KCNK1, KCNK10, KCNK12, KCNK13, KCNK15, KCNK16, KCNK17, KCNK18, KCNK2, KCNK3, KCNK4, KCNK5,
KCNK6, KCNK7, KCNK9, KCNMA1, KCNMB1, KCNMB2, KCNMB3, KCNMB4, KCNN1, KCNN2, KCNN3, KCNN4, KCNQ1, KCNQ2, KCNQ3, KCNQ4, KCNQ5, KCNS1, KCNS2, KCNS3, KCNT1, KCNT2, KCNU1, KCNV1, KCNV2,
MTMR6, NSF, P2RY12, PKD2, PKD2L1, REST, SLC12A1, SLC12A2, SLC12A4, SLC12A5, SLC12A6, SLC12A7, SLC12A8, SLC24A2, SLC24A3, SLC24A4, SLC24A5, SLC9A7, SLC9A8, TMEM38A, TMEM38B, TRPM5, TSC1, VPS4B
